Mesenchymal cells, Inner cell
Mus musculus, singleCellBase

Papers: Cell Type-Specific Expression Analysis of the Inner Ear A Technical Report
Tissue: Inner cell

Markers, PMID 32579737 (3):
CD326- CD34- CD49f-
